Organism: Homo sapiens
Source: miEAA, NPInter mature

microRNAs (6):
- hsa-miR-1184
- hsa-miR-3130-3p
- hsa-miR-4270
- hsa-miR-486-3p
- hsa-miR-665
- hsa-miR-877-3p

microRNA set: HIRA
